Organism: Xenopus laevis
Source: Gene Ontology annotations
Aspect: molecular function
Evidence codes: IEA electronic annotation

Genes annotated directly (1):
- naglu.L (N-acetylglucosaminidase, alpha L homeolog): enables, IEA

GO term: alpha-N-acetylglucosaminidase activity
Catalysis of the hydrolysis of terminal non-reducing N-acetyl-D-glucosamine residues in N-acetyl-alpha-D-glucosaminides.
Identifier: GO:0004561
Parent terms: is a hexosaminidase activity
